Transcription factor: BAZ2B (bromodomain adjacent to zinc finger domain 2B)
Species: Homo sapiens
Database: ChEA3 tissue library, ovary
Content: genes co-expressed with the factor in samples of this tissue

Co-expressed genes (300):
CPLANE1, ZNF37A, CCDC30, RPL21P32, OR4A14P, NOTCH2NLA, ETV3L, PARP15, ZNF44, TLK1P1, HORMAD1, OR7E117P, FARSBP1, AC139103.1, ZFP30, ETF1P1, SETP11, ERMN, TERF1P1, CTAGE11P, MTND1P34, RP11-107K17.2, THAP12P2, RP11-382H24.2, RP11-310H4.6,
FAM133CP, HIGD1C, RP3-415N12.1, RP11-332O19.2, RP11-317B7.2, RPL5P18, HNRNPA1P73, MTCO3P17, AL121657.4, RP11-2G17.1, RP11-204E4.4, RP13-93L13.1, RP11-42O15.2, RP11-102M11.1, ZNF736P8Y, AC006328.1, AC012005.2, BNIP3P29, RP11-5A11.2, PPATP1, IL6STP1, NPM1P28, COX6CP8, AC023128.2, CTA-415G2.2,
RP11-18B3.3, AC005776.1, POLR3C, MTND2P40, MTA3, SETP22, CTAGE16P, AC092106.1, AC138517.6, PBX1, BTBD10P2, IL33R, FZD4, RP11-1217F2.9, IKZF3, HNRNPA1P11, ZNF285, RP11-365O16.5, DCAF13P3, ANKRD12, IKZF2, RP11-484D2.3, AGGF1P3, KIAA1143, RP11-257I8.1,
CYP3A7-CYP3A51P, MPHOSPH8, ZNF507, RP11-481A20.10, AC124914.3, RAB41, RPL31P58, LSMEM1, HNRNPA1P37, RP11-474L11.5, DUTP2, GPX1P2, GMEB1, RP11-22B10.3, CTD-2083E4.5, NF1P12, RP3-405J10.5, HNRNPKP3, GPR171, TAS2R19, RPL12P14, RP11-359H18.2, SEL1L2, RNF144A, ZNF849P,
RP6-24A23.6, CBX3P5, HNRNPA1P36, HNRNPCP8, B3GAT2, AC009963.6, RP11-365D23.4, AC079248.1, RPL21P129, RP11-478B9.3, AC126544.4, KRABD2, SCG3, RP11-252O18.3, RPL31P7, HNRNPDP1, AC105402.2, RP11-744D14.1, N4BP2, RP11-302F12.2, PFN1P2, RP11-531F16.3, RP11-193I22.2, IMMP1LP1, RP11-1074O12.1,
OR7E33P, CDCA3, TRAPPC3L, CUL4AP1, AC004019.10, AC007326.9, KIF5B, RPS3AP46, RPL12P4, SLC9A7, CNOT6LP1, UBTFL9, TAS2R63P, SPP2, RHOXF2B, HNRNPA1P13, MTND4P13, NTSR2, GSX2, RP11-616M17.1, SETP20, HAUS6P1, KRTAP4-1, CDK20, SETP3,
RP11-561N12.2, VSX2, SETP21, OPRD1, SEPTIN14P12, SHISA9, SLC16A6P1, SCAPER, KCNJ6, RPL17P26, AP000866.1, TTC21B, SETP5, RP11-536C10.3, RPS10P3, UBE2V1P2, HSPA8P11, RP11-557F20.2, RMI1, SLC9A9, CLCN5, LGI2, RPL21P127, CALM2P4, RP11-47I22.4,
PLEKHA4, RP11-673D15.9, RP11-9D8.1, THAP12P3, RPS3AP39, HSPA8P18, RPL5P17, C9orf152, FAM186A, NPHP3, RO60, FBXL2, CTC-463N11.1, RPS13P2, ICE2, FSD2, CCDC144BP, USP9YP21, HNRNPA1P12, RP11-927P21.5, RP11-58A17.2, SRD5A1, CTD-2542C24.14, RPL17P20, PABIR3,
NEDD4, HNRNPA3P8, RP11-446E9.1, HMGB3P15, POU5F2, TBC1D19, CCDC13, UBE2Q2P6, ZNF92, PDCL3P4, CFAP54, E2F6P4, OCLM, SCAI, AC008565.1, SLC38A6, SOD2, ZNF85, RPL7P14, HNRNPA1P43, SLC25A52, LHFPL5, MTND4LP5, DORIP1, FAM241A,
RP11-729L2.2, USP46, CASP8AP2, ARF1P2, XRN1, NPM1P48, RAB39A, CSNK2A3, RP4-714D9.4, ANKRD62P1, COA1, TRIM69, TBC1D8B, RP11-206F17.2, DMXL2, CEP44, PNMA5, FBXO22, ZNF98, RP11-673D15.8, ADAP1, TYW3, PSMD10P1, KIF27, ATRX,
PIK3CG, ZNF429, RRN3P1, NKAPP1, RP11-39C10.1, HTN1, RP11-1217F2.22, DRC9, DYNLT2, ODF2L, U91328.2, RHOXF2, KCNK2, SETP14, MED6, EIF2S2P2, PIGB, PHF3, CCDC14, ANGEL2, RP11-56B16.2, HNRNPA1P52, KDM6A, CNTLN, HSPA14,
CEP162, HSP90B3P, LDHBP2, RPS4XP13, ZNF682, RPS15AP10, CASP6, SERTAD4BP, AC091493.1, FLT1, MTND6P4, TOMM20L, NDUFB9P2, SETSIP, NDE1, ZNF493, KRT8P22, ZNF470, SHPRH, KRT8P9, PPIEL, CEP83, RPL12P17, ZNF782, ADAM32
